AASS (Homo sapiens): relations recorded in curated interaction databases

AASS interacts with AARS2 (BioGRID) [PMID 34079125]; ACADM (BioGRID) [PMID 26344197]; APEX1 (BioGRID) [PMID 28986522]; ARHGEF39 (BioGRID) [PMID 33961781]; ATP5F1C (BioGRID) [PMID 31536960]; ATP5PB (BioGRID) [PMID 31536960]; AUH (BioGRID) [PMID 32877691]; BCAP31 (BioGRID) [PMID 31536960]; CCNF (BioGRID) [PMID 36114006]; CDC42 (BioGRID) [PMID 31871319]; CFTR (IntAct) [PMID 36012204]; CLPP (BioGRID) [PMID 32628020]; COX4I1 (BioGRID) [PMID 34079125]; COX8A (BioGRID) [PMID 34079125]; CS (BioGRID) [PMID 34079125]; CTNNB1 (BioGRID) [PMID 31536960]; CUL3 (BioGRID) [PMID 35563538]; DCP1A (BioGRID) [PMID 24778252]; DPP3 (BioGRID) [PMID 35831314]; EXD2 (BioGRID) [PMID 32877691]; FAM174A (BioGRID) [PMID 33961781]; FBXL13 (BioGRID) [PMID 29348145]; GATD3 (BioGRID) [PMID 32877691]; GPR45 (BioGRID) [PMID 33961781]; HADHA (BioGRID) [PMID 31536960].
AASS interacts with HNF4A (BIND) [PMID 14988562]; HOOK1 (BioGRID) [PMID 28718761]; HOOK3 (BioGRID) [PMID 28718761]; HSCB (IntAct/BioGRID) [PMID 28380382]; HSP90AA1 (BioGRID) [PMID 31536960]; HSP90AB1 (BioGRID) [PMID 31536960]; HSPD1 (IntAct/BioGRID) [PMID 29568061]; IMMP2L (IntAct/BioGRID) [PMID 31617661]; LRPPRC (BioGRID) [PMID 31536960]; MDH2 (BioGRID) [PMID 32877691]; METTL17 (BioGRID) [PMID 32877691]; MRPL58 (IntAct/BioGRID) [PMID 20186120]; MYC (IntAct/BioGRID) [PMID 17314511]; NIN (BioGRID) [PMID 28718761]; NR3C1 (BioGRID) [PMID 31182584]; OGT (BioGRID) [PMID 32994395]; ONECUT1 (BIND) [PMID 14988562]; P2RY6 (IntAct/BioGRID) [PMID 30833792]; P4HA1 (BioGRID) [PMID 31536960]; PARP1 (BioGRID) [PMID 35013556]; PDHA1 (BioGRID) [PMID 34079125]; PDK1 (IntAct/BioGRID) [PMID 29568061]; PLEKHA4 (BioGRID) [PMID 31091453]; PRKN (BioGRID) [PMID 35256949]; PXN (BIND) [PMID 15163412].
AASS interacts with RHOG (BioGRID) [PMID 31871319]; SFN (IntAct/BioGRID) [PMID 36931259]; SHMT2 (BioGRID) [PMID 31536960]; SND1 (BioGRID) [PMID 31536960]; SSBP1 (BioGRID) [PMID 32877691]; TERF2 (BioGRID) [PMID 20811636]; TMPRSS2 (BioGRID) [PMID 34709727]; TNIP2 (BioGRID) [PMID 27609421]; TRAP1 (BioGRID) [PMID 34079125]; TRAV20 (BioGRID) [PMID 33961781]; TRIM67 (BioGRID) [PMID 36215168]; TRMT61B (IntAct/BioGRID) [PMID 29568061]; VCP (BioGRID) [PMID 31536960]; VDAC2 (BioGRID) [PMID 31536960]; VPS37D (IntAct/BioGRID) [PMID 28514442, 33961781]; WEE2-AS1 (BioGRID) [PMID 36168628]; YWHAB (IntAct/BioGRID) [PMID 36931259]; YWHAE (IntAct/BioGRID) [PMID 36931259]; YWHAG (IntAct/BioGRID) [PMID 36931259]; YWHAH (IntAct/BioGRID) [PMID 36931259]; YWHAQ (IntAct/BioGRID) [PMID 36931259]; YWHAZ (IntAct/BioGRID) [PMID 36931259]; ZRANB1 (BioGRID) [PMID 35944360].